developmental and epileptic encephalopathy 101
Rattus norvegicus, Rat Genome Database disease ontology annotations

A developmental and epileptic encephalopathy characterized by early infantile epileptic encephalopathy and severe global developmental delay that has material basis in homozygous mutation in the GRIN1 gene on chromosome 9q34.

Identifier: DOID:0070387
Synonyms: DEE101; early infantile epileptic encephalopathy 101
Parent terms: is a autosomal recessive disease; is a developmental and epileptic encephalopathy
Evidence codes: ISO sequence orthology

Genes annotated directly (1):
- Grin1 (glutamate ionotropic receptor NMDA type subunit 1): ISO from OMIM; ISO from ClinVar PMID:25741868
